spinal cord (part 1 of 13)
Mus musculus, Alliance of Genome Resources curated wild-type expression

Identifier: EMAPA:17577
Parent terms: part of central nervous system
Child terms with annotated genes: spinal cord floor plate (170); spinal cord lateral wall (1564); spinal cord roof plate (63); tail spinal cord (23); spinal cord meninges (141); spinal cord lumen (5); spinal cord central canal (38); spinal cord ependymal layer (7); spinal cord gray matter (279); spinal cord vascular element (22); spinal cord white matter (102); spinal cord region (164); cauda equina (4); spinal cord column (14)
Aspect: anatomical structure
Further genes annotated only to more specific terms: 707

Genes expressed here (5663):
- Fpgs: (TS28, RT-PCR)
- Diras1 (DIRAS family, GTP-binding RAS-like 1): (TS28, RNA in situ) PMID:16602821; (TS23, RNA in situ) PMID:21267068; 1 more
- Arhgef10: (TS28, knock-in reporter) PMID:24194600
- Jup: (TS28, RT-PCR); (TS28, knock-in reporter) PMID:24194600
- Fam131a: (TS23, RNA in situ) PMID:16602821; (TS28, RNA in situ) PMID:16602821
- Mapk7: (TS23, RNA in situ) PMID:21267068
- Adipor2: (TS28, RT-PCR); (TS28, knock-in reporter) PMID:24194600
- Strip1: (TS23, RNA in situ) PMID:21267068
- Gna12: (TS23, RNA in situ) PMID:16602821; (TS28, RNA in situ) PMID:16602821
- Cntf: (TS28, RT-PCR) PMID:11160399; (TS22, RNA in situ) PMID:14681479; 1 more
- Sh3glb2: (TS23, RNA in situ) PMID:21267068
- Hecw1: (TS23, RNA in situ) PMID:21267068; (TS22, RNA in situ) PMID:14681479
- Arf6: (TS28, RNA in situ) PMID:16602821; (TS23, RNA in situ) PMID:16602821; 1 more
- Madd (MAP-kinase activating death domain): (TS23, RNA in situ) PMID:21267068
- Slit1: (TS28, knock-in reporter) PMID:24194600; (TS21, RNA in situ) PMID:10433822
- Hk2: (TS22, RNA in situ) PMID:14681479; (TS22, RNA in situ) PMID:17626619
- Klhl3: (TS28, knock-in reporter) PMID:24194600
- Celf1: (TS27, RNA in situ) PMID:16033648; (TS21, RNA in situ) PMID:16033648
- Adgrg1: (TS20, RNA in situ) PMID:19243017; (TS23, RNA in situ) PMID:21267068
- App: (TS20, western) PMID:22782894; (TS22, RNA in situ) PMID:12466854; 1 more
- Sfswap: (TS23, RNA in situ) PMID:16602821; (TS28, RNA in situ) PMID:16602821
- Gstm7: (TS23, RNA in situ) PMID:16602821; (TS28, RNA in situ) PMID:16602821
- Eif4a1: (TS21, RNA in situ) PMID:16033648; (TS27, RNA in situ) PMID:16033648
- Vma22: (TS24, RT-PCR) PMID:16378758
- Prdx5: (TS20, immunohistochemistry) PMID:25975898; (TS24, immunohistochemistry) PMID:25975898; 4 more
- Kif17: (TS28, western) PMID:10846156; (TS28, RNA in situ) PMID:16602821; 1 more
- Ppp1r12a: (TS28, western) PMID:21880919
- Unc5c: (TS23, RNA in situ) PMID:16602821; (TS28, RNA in situ) PMID:16602821; 1 more
- Rps25: (TS23, RNA in situ) PMID:16602821; (TS28, RNA in situ) PMID:16602821
- Sema4b: (TS23, RNA in situ) PMID:16602821; (TS23, RNA in situ) PMID:7748561; 1 more
- Prrx2 (paired related homeobox 2): (TS22, RNA in situ) PMID:14681479
- Cd81: (TS22, RNA in situ) PMID:14681479
- Tle5: (TS22, RNA in situ) PMID:14681479; (TS23, RNA in situ) PMID:21267068
- Ppp6c (protein phosphatase 6, catalytic subunit): (TS23, RNA in situ) PMID:16602821; (TS28, RNA in situ) PMID:16602821
- Sez6: (TS28, western) PMID:19662096; (TS28, RNA in situ) PMID:16602821; 1 more
- Cdk6: (TS28, RNA in situ) PMID:16602821; (TS23, RNA in situ) PMID:16602821
- Nicn1: (TS23, RNA in situ) PMID:21267068
- Isl2: (TS24, immunohistochemistry) PMID:25975898; (TS20, immunohistochemistry) PMID:21674568; 14 more
- Efcab11: (TS28, knock-in reporter) PMID:24194600
- H1f10 (H1.10 linker histone): (TS28, knock-in reporter) PMID:24194600
- Nudt21: (TS21, RNA in situ) PMID:16033648; (TS22, RNA in situ) PMID:14681479; 3 more
- Drp2: (TS28, RT-PCR)
- Gmpr2: (TS22, RNA in situ) PMID:14681479
- Mgst1 (microsomal glutathione S-transferase 1): (TS22, RNA in situ) PMID:14681479
- Kat2a: (TS27, RNA in situ) PMID:15618518; (TS21, RNA in situ) PMID:15618518
- Chaf1b: (TS22, RNA in situ) PMID:12466854; (TS22, RNA in situ) PMID:14681479
- Pdzd4: (TS23, RNA in situ) PMID:21267068
- Plcl1: (TS22, RNA in situ) PMID:14681479
- Lpcat1: (TS28, knock-in reporter) PMID:24194600
- Cdkn1c: (TS22, RNA in situ) PMID:14681479; (TS28, RNA in situ) PMID:16602821; 2 more
- Prodh2: (TS22, RNA in situ) PMID:14681479
- Map2k2: (TS22, RNA in situ) PMID:14681479; (TS22, RNA in situ) PMID:9149902
- Alms1: (TS23, RNA in situ) PMID:16602821; (TS28, RNA in situ) PMID:16602821; 1 more
- Tsc22d4: (TS27, RNA in situ) PMID:15618518; (TS28, RT-PCR) PMID:15895388; 1 more
- Furin: (TS28, knock-in reporter) PMID:24194600
- Ptdss1: (TS22, RNA in situ) PMID:14681479
- Cds2: (TS23, RNA in situ) PMID:16602821; (TS28, RNA in situ) PMID:16602821; 1 more
- Gss: (TS22, RNA in situ) PMID:14681479
- Npff: (TS28, knock-in reporter) PMID:37041197; (TS28, RNA in situ) PMID:16515822
- Prpf38b: (TS28, knock-in reporter) PMID:24194600
- Acsbg1: (TS23, RNA in situ) PMID:16602821; (TS28, RNA in situ) PMID:16602821; 1 more
- Atp5mg: (TS28, knock-in reporter) PMID:24194600; (TS22, RNA in situ) PMID:14681479
- Frat1: (TS20, knock-in reporter) PMID:10534617; (TS27, knock-in reporter) PMID:10534617
- Reg3b: (TS26, immunohistochemistry) PMID:21681751; (TS21, RNA in situ) PMID:21681751; 2 more
- Ehd3: (TS23, RNA in situ) PMID:21267068
- Epcam: (TS22, RNA in situ) PMID:14681479; (TS28, RNA in situ) PMID:16602821; 1 more
- Bok: (TS28, RNA in situ) PMID:16602821
- Prr15l: (TS28, knock-in reporter) PMID:24194600
- Cenpf: (TS22, RNA in situ) PMID:14681479
- Cadm2: (TS23, RNA in situ) PMID:25826454
- Vti1a: (TS28, knock-in reporter) PMID:24194600
- Myo18a: (TS23, RNA in situ) PMID:21267068
- Ndufs5: (TS22, RNA in situ) PMID:14681479
- Hk3: (TS22, RNA in situ) PMID:17626619
- Kif18a: (TS28, RNA in situ) PMID:16602821; (TS23, RNA in situ) PMID:16602821
- Fgf8: (TS23, RT-PCR) PMID:38280229; (TS28, RT-PCR) PMID:38280229; 1 more
- Bbox1: (TS28, knock-in reporter) PMID:24194600
- Stau2: (TS21, RNA in situ) PMID:16033648; (TS23, RNA in situ) PMID:16602821; 2 more
- Glis1: (TS21, RNA in situ) PMID:15618518
- Gucy1a2: (TS20, RT-PCR) PMID:17954614
- Atf3: (TS28, RT-PCR); (TS28, knock-in reporter) PMID:24194600
- Evx1: (TS22, immunohistochemistry) PMID:23816521; (TS20, RNA in situ) PMID:7579515; 4 more
- Sv2c: (TS22, RNA in situ) PMID:14681479
- Erc2: (TS23, RNA in situ) PMID:21267068; (TS23, RNA in situ) PMID:16602821; 1 more
- Jam2: (TS28, knock-in reporter) PMID:24194600; (TS22, RNA in situ) PMID:14681479
- Lrig2: (TS28, RNA in situ) PMID:16602821; (TS23, RNA in situ) PMID:16602821; 1 more
- Vbp1: (TS20, RNA in situ) PMID:9931330
- Pdlim3: (TS21, RNA in situ) PMID:15618518
- Acad11: (TS28, RNA in situ) PMID:16602821; (TS23, RNA in situ) PMID:16602821
- Vsnl1 (visinin-like 1): (TS28, RNA in situ) PMID:16602821; (TS21, RNA in situ) PMID:22138150; 2 more
- Ahcy: (TS22, RNA in situ) PMID:14681479
- Cox4i1: (TS22, RNA in situ) PMID:14681479; (TS28, RT-PCR)
- Mab21l1: (TS22, RNA in situ) PMID:10556287; (TS20, RNA in situ) PMID:10556287; 1 more
- Stim2: (TS28, knock-in reporter) PMID:24194600
- Akt1 (Akt serine/threonine kinase 1): (TS23, RNA in situ) PMID:9620559; (TS23, RNA in situ) PMID:16602821; 3 more
- Gnaq: (TS28, RNA in situ) PMID:16602821; (TS23, RNA in situ) PMID:16602821
- Stx1a: (TS21, western) PMID:10398046; (TS22, western) PMID:10398046; 4 more
- Rfx1: (TS21, RNA in situ) PMID:15618518; (TS27, RNA in situ) PMID:15618518
- Tunar: (TS28, western) PMID:35036403; (TS28, immunohistochemistry) PMID:35036403; 3 more
- Wdr37: (TS23, RNA in situ) PMID:21267068
- Tmod3: (TS28, immunohistochemistry) PMID:12799133; (TS22, RNA in situ) PMID:14681479
- Kbtbd4: (TS23, RNA in situ) PMID:21267068
- Pold3: (TS28, RNA in situ) PMID:16602821; (TS22, RNA in situ) PMID:14681479; 1 more
- Mrpl44: (TS21, RNA in situ) PMID:16033648; (TS27, RNA in situ) PMID:16033648
- Efnb2: (TS23, RNA in situ) PMID:16602821; (TS28, RNA in situ) PMID:16602821
- Zfp758: (TS23, RNA in situ) PMID:16602821; (TS28, RNA in situ) PMID:16602821
- Wdr47: (TS23, RNA in situ) PMID:21267068; (TS23, knock-in reporter) PMID:32320668
- Neurog1: (TS24, RNA in situ) PMID:9000438; (TS22, RNA in situ) PMID:17953485; 4 more
- Pcgf3: (TS21, RNA in situ) PMID:15618518
- Zfp62: (TS27, RNA in situ) PMID:15618518
- Trmt112: (TS24, RNA in situ) PMID:22685353; (TS21, RNA in situ) PMID:22685353
- Chrm5: (TS23, RNA in situ) PMID:16602821; (TS28, RNA in situ) PMID:16602821
- C130023C23Rik: (TS28, RNA in situ) PMID:16602821; (TS23, RNA in situ) PMID:16602821
- Rgs4: (TS28, RT-PCR)
- Ppp2r2b: (TS23, RNA in situ) PMID:21267068
- Trib3: (TS23, RNA in situ) PMID:16602821; (TS28, RNA in situ) PMID:16602821
- Apln: (TS28, knock-in reporter) PMID:24194600
- Fadd: (TS20, western) PMID:13679421; (TS28, RT-PCR)
- Ufd1: (TS28, RT-PCR) PMID:14614146
- Slc16a3: (TS23, RNA in situ) PMID:16602821; (TS28, RNA in situ) PMID:16602821; 1 more
- Tle4: (TS22, immunohistochemistry) PMID:9572356; (TS23, RNA in situ) PMID:21267068
- Klhl8: (TS28, knock-in reporter) PMID:24194600
- Fermt1: (TS24, immunohistochemistry) PMID:25591451
- Dlg5: (TS28, knock-in reporter) PMID:24194600
- Pex5: (TS23, RNA in situ) PMID:21267068
- Kpna2: (TS22, RNA in situ) PMID:14681479; (TS28, RT-PCR)
- Prkcq: (TS22, RNA in situ) PMID:11335134; (TS28, RT-PCR); 1 more
- Bmi1: (TS20, RNA in situ) PMID:7715727; (TS23, RNA in situ) PMID:16602821; 3 more
- Nr5a1: (TS27, RNA in situ) PMID:15618518
- Pclo: (TS28, RNA in situ) PMID:16602821; (TS23, RNA in situ) PMID:16602821; 1 more
- Shank3: (TS24, RNA in situ) PMID:25852484; (TS26, RNA in situ) PMID:25852484
- Slc14a1: (TS22, RNA in situ) PMID:14681479
- Cdkn2b: (TS23, RNA in situ) PMID:16602821; (TS28, RNA in situ) PMID:16602821
- Gabra2: (TS26, immunohistochemistry) PMID:10531433
- Glul: (TS26, immunohistochemistry) PMID:28123425; (TS22, RNA in situ) PMID:14681479; 2 more
- Tnfrsf8: (TS28, RT-PCR)
- Zfp346: (TS28, knock-in reporter) PMID:24194600
- Hnrnph2: (TS27, RNA in situ) PMID:16033648; (TS21, RNA in situ) PMID:16033648
- Mapkbp1: (TS23, RNA in situ) PMID:16602821; (TS28, knock-in reporter) PMID:24194600; 2 more
- Snx3: (TS28, RNA in situ) PMID:20817026; (TS28, knock-in reporter) PMID:24194600
- Mfsd8: (TS28, knock-in reporter) PMID:24194600
- Ccnd2: (TS22, RNA in situ) PMID:14681479; (TS28, knock-in reporter) PMID:24194600; 3 more
- Gle1: (TS21, RNA in situ) PMID:16033648
- Trpm7: (TS28, knock-in reporter) PMID:24194600
- Klhdc2: (TS23, RNA in situ) PMID:21267068; (TS28, knock-in reporter) PMID:24194600
- Pabpc5: (TS21, RNA in situ) PMID:16033648
- Atg4d: (TS28, RNA in situ) PMID:16602821; (TS23, RNA in situ) PMID:16602821
- Cd4: (TS28, RT-PCR)
- Drg1: (TS22, RNA in situ) PMID:1280421; (TS22, RNA in situ) PMID:14681479
- Gng2: (TS23, RNA in situ) PMID:21267068
- Robo3: (TS20, immunohistochemistry) PMID:36002265; (TS20, immunohistochemistry) PMID:30697732; 16 more
- Rxrg: (TS27, RNA in situ) PMID:15618518; (TS21, RNA in situ) PMID:15618518; 4 more
- Kars1: (TS22, RNA in situ) PMID:14681479
- Ints10: (TS28, knock-in reporter) PMID:24194600
- Srprb: (TS28, knock-in reporter) PMID:24194600
- Mir103-2: (TS20, RNA in situ) PMID:20558326
- Osbpl11: (TS28, RT-PCR) PMID:12215260
- Jak1 (Janus kinase 1): (TS28, RT-PCR)
- Hnrnph3: (TS28, RNA in situ) PMID:16602821; (TS23, RNA in situ) PMID:16602821
- Slfn1: (TS28, knock-in reporter) PMID:24194600
- Ntmt2 (N-terminal Xaa-Pro-Lys N-methyltransferase 2): (TS21, RNA in situ) PMID:39349721; (TS20, RNA in situ) PMID:39349721
- Isca1: (TS28, knock-in reporter) PMID:24194600
- Xcr1: (TS28, RNA in situ) PMID:16602821; (TS23, RNA in situ) PMID:16602821
- Kremen1: (TS23, RNA in situ) PMID:21267068; (TS22, RNA in situ) PMID:14681479
- Hif1a: (TS28, RNA in situ) PMID:16602821; (TS23, RNA in situ) PMID:16602821
- Gemin6: (TS26, western) PMID:16236758; (TS27, western) PMID:16236758; 1 more
- Ube2c: (TS28, knock-in reporter) PMID:24194600
- Ankrd6: (TS23, RNA in situ) PMID:12203740
- Pou5f2: (TS21, RNA in situ) PMID:15618518
- Ppt1: (TS22, RNA in situ) PMID:14681479
- Mrpl18: (TS28, knock-in reporter) PMID:24194600
- Gcsam: (TS28, RT-PCR)
- Mag: (TS28, knock-in reporter) PMID:24194600; (TS28, RNA in situ) PMID:37371026; 6 more
- Tgfbr1: (TS22, RNA in situ) PMID:14681479; (TS28, knock-in reporter); 6 more
- Lonrf2: (TS23, RNA in situ) PMID:21267068
- Dlx5: (TS27, RNA in situ) PMID:15618518; (TS21, RNA in situ) PMID:15618518; 2 more
- Ano6 (anoctamin 6): (TS22, RNA in situ) PMID:18729231; (TS20, RNA in situ) PMID:19059364
- Agk: (TS22, RNA in situ) PMID:14681479
- Arx: (TS22, RNA in situ) PMID:14681479; (TS22, RNA in situ) PMID:17953485
- Atp6v1e1: (TS22, RNA in situ) PMID:14681479
- Rbm8a: (TS27, RNA in situ) PMID:16033648; (TS21, RNA in situ) PMID:16033648
- Avpr1b: (TS28, RNA in situ) PMID:16602821; (TS28, RT-PCR); 1 more
- Rbms3 (RNA binding motif, single stranded interacting protein): (TS20, immunohistochemistry) PMID:22372950; (TS21, RNA in situ) PMID:16033648
- Met: (TS26, RNA in situ) PMID:8982163; (TS21, RNA in situ) PMID:15618518; 5 more
- Pcbp4: (TS21, RNA in situ) PMID:16033648
- Dmp1: (TS28, knock-in reporter) PMID:24194600
- Relch: (TS23, RNA in situ) PMID:21267068
- Ano3: (TS24, RNA in situ) PMID:18729231; (TS22, RNA in situ) PMID:18729231
- Limd2: (TS23, RNA in situ) PMID:16602821; (TS28, RNA in situ) PMID:16602821
- Casp8: (TS28, RNA in situ) PMID:16602821; (TS23, RNA in situ) PMID:16602821
- Cpeb2: (TS21, RNA in situ) PMID:16033648
- Tmem45b: (TS23, RNA in situ) PMID:21267068
- Mtmr6: (TS22, RNA in situ) PMID:14681479
- Vsx2 (visual system homeobox 2): (TS20, immunohistochemistry) PMID:10615047; (TS20, immunohistochemistry) PMID:39479525; 17 more
- Dpf1: (TS21, RNA in situ) PMID:15618518; (TS23, RNA in situ) PMID:16602821; 1 more
- Tnrc6c: (TS21, RNA in situ) PMID:16033648
- Osbpl10: (TS28, RT-PCR) PMID:12215260
- Nsf: (TS28, knock-in reporter) PMID:24194600; (TS22, RNA in situ) PMID:14681479; 4 more
- Satb2: (TS21, immunohistochemistry) PMID:16960803; (TS23, RNA in situ) PMID:16602821
- Bcl11a: (TS20, knock-in reporter) PMID:27453576; (TS21, RNA in situ) PMID:15618518; 3 more
- Myt1l: (TS27, RNA in situ) PMID:15618518; (TS21, RNA in situ) PMID:15618518; 4 more
- Pitpnm2: (TS23, RNA in situ) PMID:16602821; (TS28, RNA in situ) PMID:16602821
- Aspm: (TS23, RNA in situ) PMID:16602821; (TS28, RNA in situ) PMID:16602821
- Cdr2 (cerebellar degeneration-related 2): (TS28, RNA in situ) PMID:16602821; (TS23, RNA in situ) PMID:16602821
- Abca1 (ATP-binding cassette, sub-family A member 1): (TS28, knock-in reporter) PMID:24194600; (TS23, RNA in situ) PMID:21267068; 1 more
- Chn1: (TS28, RNA in situ) PMID:16602821; (TS28, knock-in reporter) PMID:24194600; 1 more
- Slc2a4: (TS28, RT-PCR)
- Mupc: (TS22, RNA in situ) PMID:14681479
- Casc3: (TS28, knock-in reporter) PMID:24194600
- Rbm22: (TS21, RNA in situ) PMID:16033648; (TS27, RNA in situ) PMID:16033648; 1 more
- Map3k5: (TS28, RNA in situ) PMID:16602821; (TS23, RNA in situ) PMID:16602821; 1 more
- Rac1: (TS23, RNA in situ) PMID:16602821; (TS28, western) PMID:21880919; 2 more
- Pak4: (TS22, RNA in situ) PMID:14681479
- Trbv14: (TS28, RT-PCR)
- Pnoc: (TS23, RNA in situ) PMID:16602821; (TS28, RNA in situ) PMID:16602821; 2 more
- Ago3: (TS27, RNA in situ) PMID:16033648; (TS21, RNA in situ) PMID:16033648
- Lmo4: (TS27, RNA in situ) PMID:15618518; (TS27, RNA in situ) PMID:10512198; 3 more
- Mir137: (TS20, RNA in situ) PMID:30578296
- Ifnar2: (TS22, RNA in situ) PMID:12466854
- Ccl26: (TS28, knock-in reporter) PMID:24194600
- Gjc1: (TS28, knock-in reporter) PMID:24194600
- Ndst3: (TS28, RNA in situ) PMID:16602821; (TS23, RNA in situ) PMID:16602821
- Epha4: (TS22, RNA in situ) PMID:14681479; (TS26, RNA in situ) PMID:11438928; 14 more
- Ganab: (TS22, RNA in situ) PMID:14681479
- S1pr1: (TS23, RNA in situ) PMID:16602821; (TS28, RNA in situ) PMID:16602821
- Kifc1: (TS22, RNA in situ) PMID:14681479
- Galnt7: (TS22, RNA in situ) PMID:14681479
- Calm1: (TS23, RNA in situ) PMID:16602821; (TS28, RNA in situ) PMID:16602821; 1 more
- Trmt9b: (TS28, RNA in situ) PMID:16602821; (TS23, RNA in situ) PMID:16602821
- Sst: (TS28, knock-in reporter) PMID:24194600; (TS22, RNA in situ) PMID:14681479; 3 more
- Atp6v0b: (TS23, RNA in situ) PMID:21267068; (TS22, RNA in situ) PMID:14681479
- Gmppb: (TS22, RNA in situ) PMID:14681479
- Ube2j1: (TS28, knock-in reporter) PMID:24194600
- Xpo4: (TS28, RNA in situ) PMID:16602821; (TS23, RNA in situ) PMID:16602821
- Man2b2: (TS22, RNA in situ) PMID:14681479
- Lpin1: (TS23, RNA in situ) PMID:21267068
- Atad1: (TS23, RNA in situ) PMID:21267068
- Snrpg: (TS21, RNA in situ) PMID:16033648
- U2surp (U2 snRNP-associated SURP domain containing): (TS21, RNA in situ) PMID:16033648; (TS27, RNA in situ) PMID:16033648
- Frem3: (TS21, immunohistochemistry) PMID:17251066
- Cldn1: (TS23, RNA in situ) PMID:16602821; (TS28, RNA in situ) PMID:16602821
- Ripk4: (TS22, RNA in situ) PMID:12466854
- Gnai1: (TS28, knock-in reporter) PMID:24194600
- Cd40: (TS28, RT-PCR)
- Got2: (TS22, RNA in situ) PMID:14681479
- Arid1a (AT-rich interaction domain 1A): (TS27, RNA in situ) PMID:15618518; (TS21, RNA in situ) PMID:15618518; 2 more
- Bcl10: (TS23, RNA in situ) PMID:16602821; (TS28, RNA in situ) PMID:16602821
- Abt1 (activator of basal transcription 1): (TS23, RNA in situ) PMID:21267068; (TS22, RNA in situ) PMID:14681479
- Bmp3: (TS28, RNA in situ) PMID:16602821; (TS23, RNA in situ) PMID:16602821
- Igh-V7183: (TS28, RT-PCR)
- Dleu2: (TS22, RNA in situ) PMID:15188451; (TS25, RNA in situ) PMID:15188451
- Ly6k: (TS28, RNA in situ) PMID:16602821; (TS23, RNA in situ) PMID:16602821
- Hmgb2: (TS21, RNA in situ) PMID:15618518; (TS26, RNA in situ) PMID:19741146; 3 more
- Por: (TS22, RNA in situ) PMID:14681479; (TS21, RNA in situ) PMID:10633870; 1 more
- Meis3: (TS20, RNA in situ) PMID:18691704; (TS21, RNA in situ) PMID:15618518
- Trdmt1: (TS28, knock-in reporter) PMID:24194600
- Hmga1: (TS25, RNA in situ) PMID:8957086; (TS20, RNA in situ) PMID:8957086; 1 more
- Gla (galactosidase, alpha): (TS28, RT-PCR)
- Htt: (TS20, RNA in situ) PMID:8528205
- Ids: (TS20, RNA in situ) PMID:20503373; (TS22, RNA in situ) PMID:20503373
- Gtf3c2: (TS22, RNA in situ) PMID:14681479
- Arg2: (TS22, RNA in situ) PMID:14681479
- U2af2: (TS21, RNA in situ) PMID:16033648; (TS27, RNA in situ) PMID:16033648
- Rbpms2: (TS27, RNA in situ) PMID:16033648
- Acap1 (ArfGAP with coiled-coil, ankyrin repeat and PH domains 1): (TS28, knock-in reporter) PMID:24194600
- Nme7 (NME/NM23 family member 7): (TS22, RNA in situ) PMID:14681479
- Frrs1l: (TS28, knock-in reporter) PMID:24194600; (TS20, knock-in reporter) PMID:27236917
- Cckbr: (TS23, RNA in situ) PMID:16602821; (TS28, RNA in situ) PMID:16602821
- Grcc10: (TS28, knock-in reporter) PMID:24194600
- Clcn7: (TS23, RNA in situ) PMID:21267068
- Gabra4: (TS28, RT-PCR)
- Zcchc7: (TS27, RNA in situ) PMID:16033648; (TS21, RNA in situ) PMID:16033648; 1 more
- Sart3: (TS21, RNA in situ) PMID:16033648
- Slitrk2: (TS23, RNA in situ) PMID:16602821; (TS28, RNA in situ) PMID:16602821; 1 more
- Rbm28: (TS21, RNA in situ) PMID:16033648; (TS27, RNA in situ) PMID:16033648
- Tgfb2: (TS21, immunohistochemistry) PMID:1955457; (TS23, RNA in situ) PMID:16602821; 3 more
- Mga: (TS20, knock-in reporter) PMID:29066359
- Baiap2: (TS28, RNA in situ) PMID:16602821; (TS23, RNA in situ) PMID:16602821
- Arf1: (TS28, knock-in reporter) PMID:24194600
- Ftsj3: (TS28, RNA in situ) PMID:16602821; (TS23, RNA in situ) PMID:16602821
- Prdm9: (TS21, immunohistochemistry) PMID:32000999
- Hpcal4 (hippocalcin-like 4): (TS28, knock-in reporter) PMID:24194600
- Trim35: (TS21, RNA in situ) PMID:15618518
- Wnt7b (WNT family member 7B): (TS23, RNA in situ) PMID:21267068; (TS22, RNA in situ) PMID:17953485; 1 more
- 1810015C11Rik: (TS23, RNA in situ) PMID:16602821; (TS28, RNA in situ) PMID:16602821
- Thrsp: (TS22, RNA in situ) PMID:14681479; (TS23, RNA in situ) PMID:16602821; 1 more
- Sucla2: (TS22, RNA in situ) PMID:17626619; (TS22, RNA in situ) PMID:14681479; 1 more
- Pank4: (TS22, RNA in situ) PMID:14681479
- Gsx1: (TS28, RT-PCR); (TS21, RNA in situ) PMID:15618518; 2 more
- Limk1: (TS28, RT-PCR)
- Tspan14: (TS23, RNA in situ) PMID:16602821; (TS28, RNA in situ) PMID:16602821
- Spock3: (TS23, RNA in situ) PMID:16602821; (TS28, RNA in situ) PMID:16602821
- Grin2c: (TS28, RNA in situ) PMID:16602821; (TS28, RT-PCR); 1 more
- Osbp2: (TS28, RT-PCR) PMID:12215260
- Mmp15: (TS22, RNA in situ) PMID:14681479; (TS28, knock-in reporter) PMID:24194600
- Tgtp2: (TS22, RNA in situ) PMID:14681479
- Toe1: (TS28, knock-in reporter) PMID:24194600
- Myo7a: (TS28, RNA in situ) PMID:16602821; (TS23, RNA in situ) PMID:16602821
- Fzd4: (TS23, RNA in situ) PMID:21267068; (TS28, knock-in reporter) PMID:24194600; 1 more
- Fbp2: (TS28, RT-PCR)
- Grn: (TS24, RNA in situ) PMID:12889069
- Npy2r: (TS23, RNase protection) PMID:9722158; (TS28, RNA in situ) PMID:16602821; 5 more
- Plag1: (TS20, RNA in situ) PMID:16193498
- Lrrc8d: (TS23, RNA in situ) PMID:21267068
- Rbmxl1: (TS21, RNA in situ) PMID:16033648; (TS27, RNA in situ) PMID:16033648
- Usp27x (ubiquitin specific peptidase 27, X chromosome): (TS23, RNA in situ) PMID:16602821; (TS28, RNA in situ) PMID:16602821
- Slc5a3 (solute carrier family 5 (inositol transporters), member 3): (TS22, RNA in situ) PMID:14681479
- Slc67a1: (TS22, RNA in situ) PMID:14681479
- Fes: (TS23, RNA in situ) PMID:16602821; (TS28, RNA in situ) PMID:16602821
- Ifngr2: (TS22, RNA in situ) PMID:12466854; (TS22, RNA in situ) PMID:14681479
- Amfr: (TS20, RNA in situ) PMID:18537943
- Dmwd: (TS22, RNA in situ) PMID:7633444
- Fam193b: (TS28, RNA in situ) PMID:16602821; (TS23, RNA in situ) PMID:16602821
- Cdkn2aip: (TS21, RNA in situ) PMID:16033648
- Pcyt1a: (TS23, RNA in situ) PMID:16602821; (TS28, RNA in situ) PMID:16602821; 1 more
- Haus6: (TS22, RNA in situ) PMID:14681479
- Trpv3: (TS23, RNA in situ) PMID:16602821; (TS28, RNA in situ) PMID:16602821
- Prkg1: (TS20, RT-PCR) PMID:17954614
- Ppm1f: (TS28, RT-PCR)
- Gap43: (TS20, immunohistochemistry) PMID:12106019; (TS20, immunohistochemistry) PMID:27091449; 12 more
- Ywhag: (TS23, RNA in situ) PMID:16602821; (TS28, RNA in situ) PMID:16602821; 1 more
- Timm22: (TS28, knock-in reporter) PMID:24194600
- Cbr1: (TS22, RNA in situ) PMID:12466854; (TS22, RNA in situ) PMID:14681479
- Ptcd2: (TS21, RNA in situ) PMID:16033648; (TS27, RNA in situ) PMID:16033648
- Crlf1: (TS24, RT-PCR) PMID:15683542; (TS26, RT-PCR) PMID:15683542
- Cdin1: (TS23, RNA in situ) PMID:21267068
- Slitrk5: (TS26, RNA in situ) PMID:19924824
- Gm20186 (predicted gene, 20186): (TS22, RNA in situ) PMID:14681479
- Nipsnap1: (TS23, RNA in situ) PMID:21267068
- Ccdc28b: (TS23, RNA in situ) PMID:21267068
- Neo1: (TS21, RNA in situ) PMID:9441666; (TS22, RNA in situ) PMID:14681479; 1 more
- Kifc2: (TS28, western) PMID:9115736; (TS22, RNA in situ) PMID:14681479
- Ccnl2: (TS22, RNA in situ) PMID:14681479
- Erg: (TS22, RNA in situ) PMID:14681479
- Trak2: (TS28, western) PMID:23395375
- Gria4: (TS28, RT-PCR); (TS23, RNA in situ) PMID:21267068
- Micos13: (TS28, knock-in reporter) PMID:24194600
- Gaa: (TS23, RNA in situ) PMID:16602821; (TS28, RNA in situ) PMID:10233847; 1 more
- Cbx4: (TS28, knock-in reporter) PMID:24194600
- Galnt1: (TS28, RNA in situ) PMID:16602821; (TS23, RNA in situ) PMID:16602821
- Pax4: (TS21, RNA in situ) PMID:15618518
- Pimreg: (TS20, RNA in situ) PMID:19383357
- Tnfsf10: (TS23, RNA in situ) PMID:16602821; (TS28, RNA in situ) PMID:16602821
- Socs1: (TS28, knock-in reporter) PMID:24194600
- Gm10413: (TS23, RNA in situ) PMID:21267068
- Dennd6b: (TS23, RNA in situ) PMID:21267068
- Bad: (TS28, RT-PCR)
- Cavin2: (TS20, RNA in situ) PMID:19243017
- Cd44 (CD44 antigen): (TS28, RT-PCR)
- Hnrnpa3: (TS21, RNA in situ) PMID:16033648; (TS27, RNA in situ) PMID:16033648
- Otop3: (TS23, RNA in situ) PMID:21267068
- Edn1: (TS28, RT-PCR); (TS27, RT-PCR) PMID:27381259
- Fus: (TS27, RNA in situ) PMID:16033648; (TS28, immunohistochemistry) PMID:27418600; 4 more
- Mir666: (TS20, RNA in situ) PMID:27471470
- Pdlim4: (TS21, RNA in situ) PMID:15618518; (TS27, RNA in situ) PMID:15618518
- Atp5f1b: (TS28, RNA in situ) PMID:16602821; (TS22, RNA in situ) PMID:14681479; 1 more
- Tgtp1: (TS22, RNA in situ) PMID:14681479
- Celf4 (CUGBP, Elav-like family member 4): (TS27, RNA in situ) PMID:16033648; (TS23, RNA in situ) PMID:21267068; 1 more
- Glrx3: (TS28, knock-in reporter) PMID:24194600
- Memo1: (TS22, RNA in situ) PMID:12466854; (TS22, RNA in situ) PMID:14681479
- Qdpr: (TS22, RNA in situ) PMID:14681479
- Septin5: (TS28, RT-PCR) PMID:14614146; (TS28, knock-in reporter) PMID:24194600; 1 more
- Hk1: (TS22, RNA in situ) PMID:14681479; (TS22, RNA in situ) PMID:17626619
- Rgs8: (TS23, RNA in situ) PMID:16602821; (TS28, RNA in situ) PMID:16602821
- Cpe (carboxypeptidase E): (TS22, RNA in situ) PMID:14681479; (TS28, RNA in situ) PMID:16602821; 2 more
- Ap1m1 (adaptor-related protein complex AP-1, mu subunit 1): (TS27, RNA in situ) PMID:11591131
- C130051G18Rik: (TS23, RNA in situ) PMID:16602821; (TS28, RNA in situ) PMID:16602821
- Pip5kl1: (TS22, RNA in situ) PMID:14681479
- Zfp945: (TS28, RNA in situ) PMID:16602821; (TS23, RNA in situ) PMID:16602821
- Drd5: (TS23, RNA in situ) PMID:16602821; (TS28, RNA in situ) PMID:16602821; 1 more
- Rspo4 (R-spondin 4): (TS23, RNA in situ) PMID:17035101; (TS20, RNA in situ) PMID:19243017; 1 more
- Armc2: (TS28, knock-in reporter) PMID:24194600
- Gtpbp2: (TS28, RNA in situ) PMID:16602821; (TS23, RNA in situ) PMID:16602821
- Cryzl1: (TS22, RNA in situ) PMID:12466854; (TS22, RNA in situ) PMID:14681479
- Wfdc2: (TS23, RNA in situ) PMID:16602821; (TS28, RNA in situ) PMID:16602821
- Trim28: (TS27, RNA in situ) PMID:15618518; (TS21, RNA in situ) PMID:15618518; 2 more
- Kirrel3: (TS24, RNA in situ) PMID:16874800
- L1cam: (TS21, immunohistochemistry) PMID:17954614; (TS20, immunohistochemistry) PMID:26586761; 3 more
- Igkc: (TS28, RT-PCR)
- Flvcr2: (TS28, RNA in situ) PMID:20206334
- Mid1: (TS21, RNA in situ) PMID:15618518; (TS27, RNA in situ) PMID:15618518
- Lgi1: (TS28, western) PMID:20659958; (TS23, RNA in situ) PMID:21267068
- Dcdc5: (TS22, RNA in situ) PMID:16869982
- Jph3: (TS23, RNA in situ) PMID:14559359
- Hspa13 (heat shock protein family A (Hsp70) member 13): (TS22, RNA in situ) PMID:12466854
- Cxxc4 (CXXC finger 4): (TS23, RNA in situ) PMID:21267068
- Fbxw2: (TS23, RNA in situ) PMID:16602821; (TS28, RNA in situ) PMID:16602821
- Inppl1: (TS22, RNA in situ) PMID:14681479
- Hadha: (TS22, RNA in situ) PMID:14681479
- Pigs: (TS22, RNA in situ) PMID:14681479
- Qpct: (TS22, RNA in situ) PMID:14681479
- Cnn2: (TS23, RNA in situ) PMID:16602821; (TS28, RNA in situ) PMID:16602821
- Itga5: (TS28, RT-PCR)
- Drd2: (TS22, RNA in situ) PMID:14681479; (TS28, RNA in situ) PMID:16602821; 2 more
- Slc17a5: (TS23, immunohistochemistry) PMID:16023578; (TS28, immunohistochemistry) PMID:16023578
- Mest: (TS20, RNA in situ)
- Pcna: (TS21, immunohistochemistry) PMID:18651664; (TS23, RNA in situ) PMID:21267068; 8 more
- Zic3: (TS20, RNA in situ) PMID:26294094; (TS21, RNA in situ) PMID:26294094; 1 more
- Pax7: (TS20, RNA in situ) PMID:8756299; (TS20, RNA in situ) PMID:1982921; 5 more
- Kif3a: (TS28, western) PMID:9115736
- Brd3: (TS21, RNA in situ) PMID:15618518; (TS27, RNA in situ) PMID:15618518
- Gsta13: (TS22, RNA in situ) PMID:14681479
- Chic1: (TS23, RNA in situ) PMID:16602821; (TS28, RNA in situ) PMID:16602821
- Gm16434: (TS23, RNA in situ) PMID:21267068
- Adhfe1: (TS22, RNA in situ) PMID:14681479
- Mta2: (TS27, RNA in situ) PMID:15618518; (TS21, RNA in situ) PMID:15618518
- Oxr1 (oxidation resistance 1): (TS28, RT-PCR) PMID:26668325
- Bax: (TS23, RNA in situ) PMID:16602821; (TS28, RNA in situ) PMID:16602821; 1 more
- Tmem120a (transmembrane protein 120A): (TS23, RNA in situ) PMID:21267068
- Cox4i2 (cytochrome c oxidase subunit 4I2): (TS22, RNA in situ) PMID:14681479
- Galnt17: (TS22, RNA in situ) PMID:14681479; (TS28, knock-in reporter) PMID:24194600
- Hoxd11: (TS22, RNA in situ) PMID:14681479; (TS26, RNA in situ) PMID:9733096; 5 more
- Gclm: (TS20, RNA in situ) PMID:11933164; (TS24, RNA in situ) PMID:11933164; 1 more
- Caskin1: (TS23, RNA in situ) PMID:21267068; (TS28, knock-in reporter) PMID:24194600
- Sptbn2: (TS28, knock-in reporter) PMID:24194600
- Ttc8: (TS28, RT-PCR) PMID:25776555
- Hoxa7: (TS28, RT-PCR); (TS27, RNA in situ) PMID:15618518; 1 more
- Emc8: (TS28, knock-in reporter) PMID:24194600
- Osbpl7: (TS28, RT-PCR) PMID:12215260
- Lrrfip1: (TS28, knock-in reporter) PMID:24194600
- Dbn1: (TS28, knock-in reporter) PMID:24194600
- Zfp516: (TS22, RNA in situ) PMID:14681479
- B4gat1 (beta-1,4-glucuronyltransferase 1): (TS22, RNA in situ) PMID:14681479; (TS28, knock-in reporter) PMID:24194600
- Trappc2b: (TS28, knock-in reporter) PMID:24194600
- Mgat5: (TS22, RNA in situ) PMID:14681479
- Afg2a: (TS28, knock-in reporter) PMID:24194600
- Dusp4: (TS23, RNA in situ) PMID:21267068
- Smo: (TS23, RNA in situ) PMID:16602821; (TS28, RNA in situ) PMID:16602821
- Six3 (sine oculis-related homeobox 3): (TS23, RNA in situ) PMID:16602821; (TS27, RNA in situ) PMID:15618518; 1 more
- Pknox1: (TS21, RNA in situ) PMID:15618518; (TS27, RNA in situ) PMID:15618518; 1 more
- Ndufv1: (TS28, knock-in reporter) PMID:24194600
- Atp2b1: (TS26, RNA in situ) PMID:10434059; (TS23, RNA in situ) PMID:10434059; 1 more
- Copg1: (TS22, RNA in situ) PMID:14681479
- Porcn: (TS23, RNA in situ) PMID:21267068
- Agt: (TS28, RNA in situ) PMID:16602821; (TS23, RNA in situ) PMID:16602821
- Sdha: (TS28, knock-in reporter) PMID:24194600; (TS22, RNA in situ) PMID:14681479; 1 more
